microRNA set: HSD17B12
Species: Homo sapiens
Database: miEAA, NPInter mature

microRNAs (56):
- hsa-miR-548e-3p
- hsa-miR-105-3p
- hsa-miR-548a-3p
- hsa-miR-338-3p
- hsa-miR-16-2-3p
- hsa-miR-3161
- hsa-miR-335-3p
- hsa-miR-875-3p
- hsa-miR-195-3p
- hsa-miR-4296
- hsa-miR-618
- hsa-miR-654-3p
- hsa-miR-4251
- hsa-miR-4265
- hsa-miR-1253
- hsa-miR-190b-5p
- hsa-miR-4322
- hsa-miR-27a-3p
- hsa-miR-944
- hsa-miR-656-3p
- hsa-miR-205-3p
- hsa-miR-1243
- hsa-miR-501-3p
- hsa-miR-579-3p
- hsa-miR-592
- hsa-miR-4310
- hsa-miR-148a-3p
- hsa-miR-4277
- hsa-miR-490-3p
- hsa-miR-587
- hsa-miR-3168
- hsa-miR-556-3p
- hsa-miR-664a-3p
- hsa-miR-1299
- hsa-miR-223-3p
- hsa-miR-3171
- hsa-miR-20a-3p
- hsa-miR-182-3p
- hsa-miR-1179
- hsa-miR-513b-5p
- hsa-miR-541-3p
- hsa-miR-597-5p
- hsa-miR-548g-3p
- hsa-miR-874-3p
- hsa-miR-130a-3p
- hsa-miR-580-3p
- hsa-miR-1206
- hsa-miR-93-3p
- hsa-miR-891b
- hsa-miR-548f-3p
- hsa-miR-148b-3p
- hsa-miR-586
- hsa-miR-302a-3p
- hsa-miR-3149
- hsa-miR-190a-5p
- hsa-miR-3201
